abnormality of the intrinsic pathway
Homo sapiens, Harmonizome dataset GWASdb SNP-Phenotype Associations

An abnormality of the intrinsic pathway (also known as the contact activation pathway) of the coagulation cascade. (Human Phenotype Ontology, HP_0010989)

Link: http://jjwanglab.org/gwasdb/gwasdb2/gwasdb2/go_trait/HP:0010989
Set type: phenotype
Association: gene-phenotype associations by manual GWAS curation
Measurement: genetic association by data aggregation from genome-wide association and other genetic association studies

Genes (15):
- ABO (ABO, alpha 1-3-N-acetylgalactosaminyltransferase and alpha 1-3-galactosyltransferase)
- PROCR (protein C receptor)
- SURF4 (surfeit 4)
- STXBP5 (syntaxin binding protein 5)
- VWF (von Willebrand factor)
- SURF2 (surfeit 2)
- EPB41L4A (erythrocyte membrane protein band 4.1 like 4A)
- ASIC2 (acid sensing ion channel subunit 2)
- STAB2 (stabilin 2)
- ANKRD6 (ankyrin repeat domain 6)
- CDH2 (cadherin 2)
- VAV2 (vav guanine nucleotide exchange factor 2)
- ESR1 (estrogen receptor 1)
- DBH (dopamine beta-hydroxylase)
- NRG1 (neuregulin 1)
